Organism: Mus musculus
Source: miEAA, miRTarBase mature

microRNAs (8):
mmu-miR-339-5p mmu-miR-804 mmu-miR-1195 mmu-miR-10a-5p mmu-miR-3089-5p mmu-miR-10b-5p mmu-miR-706 mmu-miR-1927

microRNA set: Tcf25
